Disease: diabetes insipidus
Species: Saccharomyces cerevisiae S288C
Database: Alliance of Genome Resources disease annotations
Description: A kidney disease that is characterized by polydipsia and polyuria with a dilute urine having a specific gravity less than 1.010, hypernatremia, and dehydration.
Identifier: DOID:9409
Parent terms: is a pituitary gland disease; is a kidney disease
Child terms with annotated genes: nephrogenic diabetes insipidus (8)
Evidence codes: IEA electronic annotation; ISS sequence or structural similarity

Associated genes (3):
- AQY1 (Aqy1p): implicated via orthology, IEA based on Aqp2 (Rno)
- PRS4 (ribose phosphate diphosphokinase subunit PRS4): implicated, ISS based on PRPS1 (Hsa) PMID:24961627
- YLL053C (uncharacterized protein): implicated via orthology, IEA based on Aqp2 (Rno)

Further genes annotated to more specific terms (6):
- FPS1 (Fps1p)
- SIR2 (NAD-dependent histone deacetylase SIR2)
- HST1 (histone deacetylase HST1)
- BRE1 (E3 ubiquitin-protein ligase BRE1)
- AQY3 (Aqy3p)
- BOR1 (Bor1p)
